Organism: Homo sapiens
Source: Harmonizome dataset HuGE Navigator Gene-Phenotype Associations
Set type: phenotype
Association: gene-phenotype associations by automated GWAS curation
Measurement: genetic association by text-mining

Genes (109):
- CSMD1 (CUB and Sushi multiple domains 1)
- DRD1 (dopamine receptor D1)
- HLA-DRB1 (major histocompatibility complex, class II, DR beta 1)
- ADRA2B (adrenoceptor alpha 2B)
- TNF (tumor necrosis factor)
- SNCA (synuclein alpha)
- RAF1 (Raf-1 proto-oncogene, serine/threonine kinase)
- DRD2 (dopamine receptor D2)
- FMR1 (fragile X messenger ribonucleoprotein 1)
- PRKG1 (protein kinase cGMP-dependent 1)
- ERBB4 (erb-b2 receptor tyrosine kinase 4)
- HTR2A (5-hydroxytryptamine receptor 2A)
- EPO (erythropoietin)
- NRG1 (neuregulin 1)
- RASGRF2 (Ras protein specific guanine nucleotide releasing factor 2)
- SYNJ2 (synaptojanin 2)
- DCLK1 (doublecortin like kinase 1)
- GRN (granulin precursor)
- TCF4 (transcription factor 4)
- KCNJ6 (potassium inwardly rectifying channel subfamily J member 6)
- AKT1 (AKT serine/threonine kinase 1)
- IDE (insulin degrading enzyme)
- CASP1 (caspase 1)
- PRNP (prion protein (Kanno blood group))
- CYP46A1 (cytochrome P450 family 46 subfamily A member 1)
- CAMK2G (calcium/calmodulin dependent protein kinase II gamma)
- NOS1 (nitric oxide synthase 1)
- IL1RAPL1 (interleukin 1 receptor accessory protein like 1)
- AFG3L2 (AFG3 like matrix AAA peptidase subunit 2)
- CNR1 (cannabinoid receptor 1)
- NR3C2 (nuclear receptor subfamily 3 group C member 2)
- PRODH (proline dehydrogenase 1)
- FTO (FTO alpha-ketoglutarate dependent dioxygenase)
- OXTR (oxytocin receptor)
- HTT (huntingtin)
- ADA (adenosine deaminase)
- PRKN (parkin RBR E3 ubiquitin protein ligase)
- AS3MT (arsenite methyltransferase)
- PICALM (phosphatidylinositol binding clathrin assembly protein)
- SLC6A4 (solute carrier family 6 member 4)
- PCLO (piccolo presynaptic cytomatrix protein)
- IL6 (interleukin 6)
- CACNA1C (calcium voltage-gated channel subunit alpha1 C)
- IL1B (interleukin 1 beta)
- WWC1 (WW and C2 domain containing 1)
- BDNF (brain derived neurotrophic factor)
- SOS1 (SOS Ras/Rac guanine nucleotide exchange factor 1)
- PTPN11 (protein tyrosine phosphatase non-receptor type 11)
- COMT (catechol-O-methyltransferase)
- MAT2A (methionine adenosyltransferase 2A)
- CTNNBL1 (catenin beta like 1)
- CYP2D6 (cytochrome P450 family 2 subfamily D member 6 (gene/pseudogene))
- PDYN (prodynorphin)
- APOE (apolipoprotein E)
- DISC1 (DISC1 scaffold protein)
- AR (androgen receptor)
- PSEN1 (presenilin 1)
- DNAAF4 (dynein axonemal assembly factor 4)
- VGF (VGF nerve growth factor inducible)
- SLC6A3 (solute carrier family 6 member 3)
- MAPT (microtubule associated protein tau)
- APOC1 (apolipoprotein C1)
- RELN (reelin)
- PON1 (paraoxonase 1)
- SYNJ1 (synaptojanin 1)
- ABCA7 (ATP binding cassette subfamily A member 7)
- CREB1 (cAMP responsive element binding protein 1)
- IL6R (interleukin 6 receptor)
- PRKCA (protein kinase C alpha)
- ACE (angiotensin I converting enzyme)
- HTR1A (5-hydroxytryptamine receptor 1A)
- ESR1 (estrogen receptor 1)
- RNASE13 (ribonuclease A family member 13 (inactive))
- DTNBP1 (dystrobrevin binding protein 1)
- EPOR (erythropoietin receptor)
- CLU (clusterin)
- DRD3 (dopamine receptor D3)
- NR3C1 (nuclear receptor subfamily 3 group C member 1)
- SNAP25 (synaptosome associated protein 25)
- DCDC2 (doublecortin domain containing 2)
- SEMA3A (semaphorin 3A)
- DAOA (D-amino acid oxidase activator)
- CHRNA4 (cholinergic receptor nicotinic alpha 4 subunit)
- ADCY8 (adenylate cyclase 8)
- NPSR1 (neuropeptide S receptor 1)
- TOMM40 (translocase of outer mitochondrial membrane 40)
- ZNF804A (zinc finger protein 804A)
- IL1A (interleukin 1 alpha)
- LMO1 (LIM domain only 1)
- MAT1A (methionine adenosyltransferase 1A)
- PPP1R1B (protein phosphatase 1 regulatory inhibitor subunit 1B)
- PRKACG (protein kinase cAMP-activated catalytic subunit gamma)
- ADRA2A (adrenoceptor alpha 2A)
- CR1 (complement C3b/C4b receptor 1 (Knops blood group))
- ROBO1 (roundabout guidance receptor 1)
- CLSTN2 (calsyntenin 2)
- DRD4 (dopamine receptor D4)
- GRIN2A (glutamate ionotropic receptor NMDA type subunit 2A)
- HFE (homeostatic iron regulator)
- GRIN2B (glutamate ionotropic receptor NMDA type subunit 2B)
- PLCG2 (phospholipase C gamma 2)
- CAMTA1 (calmodulin binding transcription activator 1)
- BRAF (B-Raf proto-oncogene, serine/threonine kinase)
- GRM3 (glutamate metabotropic receptor 3)
- MTOR (mechanistic target of rapamycin kinase)
- ADRA2C (adrenoceptor alpha 2C)
- MTHFR (methylenetetrahydrofolate reductase)
- KIAA0319 (KIAA0319)
- CTSD (cathepsin D)

Gene set: Memory
